muscle (part 1 of 2)
Danio rerio, Alliance of Genome Resources curated wild-type expression

Portion of tissue composed of contractile fibers.

Identifier: ZFA:0005145
Synonyms: muscles
Parent terms: is a portion of tissue; part of musculature system
Child terms with annotated genes: infracarinalis (1); superficial lateralis (4); supracarinalis (3); medial rectus (13); dorsal rectus (6); hypaxialis (6); lateral rectus (8); ventral rectus (8); dorsal oblique extraocular muscle (8); ventral oblique extraocular muscle (10); myotome (900); epaxial myotome region (6); hypaxial myotome region (106); head muscle (89); smooth muscle (10); skeletal muscle (394); cardiac muscle (99); ventral intermandibularis anterior (12); ventral intermandibularis posterior (14); muscle cell (225)
Aspect: zebrafish anatomy
Further genes annotated only to more specific terms: 1132

Genes expressed here (1013):
- abcc1: (Adult, RT-PCR) PMID:20842442
- abcc4: (Adult, RT-PCR) PMID:25478949
- abcc5: (Adult, RT-PCR) PMID:20869459
- abcd4: (Pharyngula:Prim-5, RT-PCR) PMID:31113616
- abhd12 (abhydrolase domain containing 12, lysophospholipase): (Adult, RT-PCR) PMID:27890673
- ace: (Adult, RT-PCR) PMID:38891786
- ache: (Segmentation:26+ somites, RNA in situ) PMID:32948826
- acox3: (Adult, RT-PCR) PMID:32710562
- actb1: (Adult, RT-PCR) PMID:17950365
- actb2: (Adult, RT-PCR) PMID:28514663; (Adult, RT-PCR) PMID:21281742
- actc1a: (Adult, RT-PCR) PMID:25583992
- actc1b: (Pharyngula:Prim-5, RNA in situ) PMID:9441668; (Adult, RT-PCR) PMID:25583992
- acvr2ba: (Adult, RT-PCR) PMID:10459865
- ada: (Adult, RT-PCR) PMID:17950365
- ada2a: (Adult, RT-PCR) PMID:17950365
- ada2b: (Adult, RT-PCR) PMID:17950365
- adcyap1b: (Adult, RT-PCR) PMID:29535004
- adgra1b: (Adult, RT-PCR) PMID:25715737
- adgra2: (Adult, RT-PCR) PMID:25715737
- adgra3: (Adult, RT-PCR) PMID:25715737
- adgrb1a: (Adult, RT-PCR) PMID:25715737
- adgrd1: (Adult, RT-PCR) PMID:25715737
- adgrd2: (Adult, RT-PCR) PMID:25715737
- adgre10: (Adult, RT-PCR) PMID:25715737
- adgre11: (Adult, RT-PCR) PMID:25715737
- adgre12: (Adult, RT-PCR) PMID:25715737
- adgre13: (Adult, RT-PCR) PMID:25715737
- adgre14: (Adult, RT-PCR) PMID:25715737
- adgre5a: (Adult, RT-PCR) PMID:25715737
- adgre5b.1: (Adult, RT-PCR) PMID:25715737
- adgre5b.2: (Adult, RT-PCR) PMID:25715737
- adgre5b.3: (Adult, RT-PCR) PMID:25715737
- adgre6: (Adult, RT-PCR) PMID:25715737
- adgre7: (Adult, RT-PCR) PMID:25715737
- adgre8: (Adult, RT-PCR) PMID:25715737
- adgrf10: (Adult, RT-PCR) PMID:25715737
- adgrf3b: (Adult, RT-PCR) PMID:25715737
- adgrf6: (Adult, RT-PCR) PMID:25715737
- adgrf7: (Adult, RT-PCR) PMID:25715737
- adgrg1: (Adult, RT-PCR) PMID:25715737
- adgrg10: (Adult, RT-PCR) PMID:25715737
- adgrg11: (Adult, RT-PCR) PMID:25715737
- adgrg2a: (Adult, RT-PCR) PMID:25715737
- adgrg2b: (Adult, RT-PCR) PMID:25715737
- adgrg3: (Adult, RT-PCR) PMID:25715737
- adgrg6: (Adult, RT-PCR) PMID:25715737
- adgrg7.1: (Adult, RT-PCR) PMID:25715737
- adgrg7.2 (adhesion G protein-coupled receptor G7, tandem duplicate 2): (Adult, RT-PCR) PMID:25715737
- adgrg9: (Adult, RT-PCR) PMID:25715737
- adgrl1a: (Adult, RT-PCR) PMID:25715737
- adgrl2b.1: (Adult, RT-PCR) PMID:25715737
- adgrl3.1: (Adult, RT-PCR) PMID:25715737
- adgrl4: (Adult, RT-PCR) PMID:25715737
- adipoqb: (Adult, RT-PCR) PMID:18489000
- adipor1a: (Adult, RT-PCR) PMID:18489000
- adipor1b: (Adult, RT-PCR) PMID:18489000
- adipor2: (Adult, RT-PCR) PMID:18489000
- adpgk: (Adult, RT-PCR) PMID:19087890
- adpgk2: (Adult, RT-PCR) PMID:19087890
- adrb2a: (Adult, RT-PCR) PMID:21490253
- adrb2b: (Adult, RT-PCR) PMID:21490253
- aggf1: (Adult, RT-PCR) PMID:23197652
- ahr2: (Adult, RT-PCR) PMID:12130674
- akr1a1a: (Adult, RT-PCR) PMID:34278746
- akr1a1b: (Adult, RT-PCR) PMID:33251496
- akt2 (AKT serine/threonine kinase 2): (Adult, RT-PCR) PMID:28132765
- aldh1a2 (aldehyde dehydrogenase 1 family, member A2): (Adult, RT-PCR) PMID:25966166
- aldh1a3: (Adult, RT-PCR) PMID:25966166
- aldh1l1: (Adult, RT-PCR) PMID:24747731
- als2a: (Larval:Protruding-mouth, RNA in situ) PMID:30165106
- als2b: (Hatching:Long-pec, RNA in situ) PMID:30165106
- ambra1a: (Adult, RT-PCR) PMID:37106439
- ambra1b: (Adult, RT-PCR) PMID:37106439
- amer1 (APC membrane recruitment protein 1): (Adult, RT-PCR) PMID:31290212
- amer2: (Adult, RT-PCR) PMID:31290212
- amer3: (Adult, RT-PCR) PMID:31290212
- amfra: (Adult, western) PMID:25064675
- amph: (Adult, RT-PCR) PMID:26927518
- anxa11a: (Larval:Protruding-mouth, RNA in situ) PMID:22421042
- anxa1a: (Adult, RT-PCR) PMID:22421042; (Larval:Protruding-mouth, RNA in situ) PMID:22421042
- anxa2a: (Adult, RT-PCR) PMID:22421042; (Larval:Protruding-mouth, RNA in situ) PMID:22421042
- anxa6 (annexin A6): (Adult, RT-PCR) PMID:22421042; (Larval:Protruding-mouth, RNA in situ) PMID:22421042
- apln: (Adult, RT-PCR) PMID:30631305
- aqp12: (Adult, RT-PCR) PMID:20149227
- aqp1a.1: (Adult, RT-PCR) PMID:20149227
- aqp3a: (Adult, RT-PCR) PMID:20149227
- aqp3b: (Adult, RT-PCR) PMID:19939263; (Adult, RT-PCR) PMID:20149227
- aqp4: (Adult, RT-PCR) PMID:20149227
- aqp9b: (Adult, RT-PCR) PMID:19939263
- ar: (Adult, RT-PCR) PMID:17942797; (Adult, RT-PCR) PMID:18590525
- arl4aa: (Adult, RT-PCR) PMID:32220330
- asb11: (Adult, RT-PCR) PMID:22512762
- asgr1a: (Adult, RT-PCR) PMID:31689552
- asip1: (Adult, RT-PCR) PMID:25469713
- asip2b: (Adult, RT-PCR) PMID:20980662
- asl: (Adult, RT-PCR) PMID:23576614
- asns: (Adult, RT-PCR) PMID:32710562
- ass1: (Adult, RT-PCR) PMID:23576614
- atad5b (ATPase family AAA domain containing 5b): (Adult, RT-PCR) PMID:30508673
- atf4a: (Adult, RT-PCR) PMID:32710562
- atf4b: (Adult, RT-PCR) PMID:26227973
- atf5a (activating transcription factor 5a): (Adult, RT-PCR) PMID:35226401
- atf5b: (Adult, RT-PCR) PMID:35226401
- atg12: (Adult, RT-PCR) PMID:28924380
- atg3: (Adult, RT-PCR) PMID:28924380
- atg4b: (Adult, RT-PCR) PMID:28924380
- atg5: (Adult, RT-PCR) PMID:28924380
- atg7: (Adult, RT-PCR) PMID:28924380
- atic: (Adult, RT-PCR) PMID:25714999
- atp13a2: (Adult, RT-PCR) PMID:32954262
- atp2b2: (Adult, RT-PCR) PMID:17915033
- atp2b3a: (Adult, RT-PCR) PMID:17915033
- atp5f1a: (Adult, RT-PCR) PMID:31518507
- atp5mf: (Adult, RT-PCR) PMID:37240290
- badb: (Adult, RT-PCR) PMID:12727206
- bag3: (Segmentation:10-13 somites, RNA in situ) PMID:25273835
- bcat1: (Adult, RT-PCR) PMID:32710562
- bcat2: (Adult, RT-PCR) PMID:32710562
- bckdha: (Adult, RT-PCR) PMID:32710562
- becn1: (Adult, RT-PCR) PMID:28924380
- bmal1b (basic helix-loop-helix ARNT like 1b): (Larval:Day 5, RT-PCR) PMID:25544291
- bmpr1bb: (Adult, RT-PCR) PMID:21775673
- bnip3lb: (Adult, RT-PCR) PMID:31824944
- brinp1 (BMP/retinoic acid inducible neural specific 1): (Adult, RT-PCR) PMID:25981450; (Pharyngula:Prim-5, RNA in situ) PMID:25981450
- brinp2: (Adult, RT-PCR) PMID:25981450; (Pharyngula:Prim-5, RNA in situ) PMID:25981450
- brinp3a.1: (Adult, RT-PCR) PMID:25981450
- brinp3a.2: (Adult, RT-PCR) PMID:25981450; (Pharyngula:Prim-5, RNA in situ) PMID:25981450
- brinp3b (BMP/retinoic acid inducible neural specific 3b): (Adult, RT-PCR) PMID:25981450; (Pharyngula:Prim-5, RNA in situ) PMID:25981450
- btr22: (Adult, RT-PCR) PMID:25542153
- c1qa (complement C1q A chain): (Adult, RT-PCR) PMID:20615881
- c1qb: (Adult, RT-PCR) PMID:20615881
- c1qc: (Adult, RT-PCR) PMID:20615881
- c3a.1: (Adult, RT-PCR) PMID:24926798
- c3a.2: (Adult, RT-PCR) PMID:24926798
- c3a.3: (Adult, RT-PCR) PMID:24926798
- c3a.4: (Adult, RT-PCR) PMID:24926798
- c3a.5: (Adult, RT-PCR) PMID:24926798
- c3a.6: (Adult, RT-PCR) PMID:24926798
- ca10a: (Adult, RT-PCR) PMID:26218428
- ca12: (Adult, RT-PCR) PMID:18945954
- ca15a: (Adult, RT-PCR) PMID:18322140
- ca15b: (Adult, RT-PCR) PMID:23174774
- ca2: (Hatching:Long-pec, RNA in situ) PMID:23565095; (Adult, RT-PCR) PMID:18322140; 1 more
- ca4a: (Adult, RT-PCR) PMID:18945954; (Adult, RT-PCR) PMID:18322140
- ca8: (Adult, RT-PCR) PMID:23087022
- ca9: (Adult, RT-PCR) PMID:18945954
- cacnb2a: (Adult, RT-PCR) PMID:18419826
- cacnb4b: (Adult, RT-PCR) PMID:18682574
- cahz: (Adult, RT-PCR) PMID:18322140
- calca: (Adult, RT-PCR) PMID:21542008
- calcr: (Adult, RT-PCR) PMID:21542008
- calcrl2: (Adult, RT-PCR) PMID:21542008
- calcrla: (Adult, RT-PCR) PMID:21542008
- calcrlb: (Adult, RT-PCR) PMID:21542008
- camk1da: (Adult, RT-PCR) PMID:24099663
- camk1db: (Adult, RT-PCR) PMID:24099663; (Adult, western) PMID:22107949
- capn3b: (Larval:Day 5, immunohistochemistry) PMID:32588143
- caspa: (Adult, RT-PCR) PMID:30150286
- caspb: (Adult, RT-PCR) PMID:30150286
- casr: (Juvenile:Days 30-44, immunohistochemistry) PMID:23911792; (Adult, RT-PCR) PMID:23911792; 1 more
- cat: (Adult, RT-PCR) PMID:20338232
- cbfb: (Adult, RT-PCR) PMID:25575784
- cbx2: (Adult, RT-PCR) PMID:32230868
- cbx4: (Adult, RT-PCR) PMID:32230868
- cbx6a: (Adult, RT-PCR) PMID:32230868
- cbx6b: (Adult, RT-PCR) PMID:32230868
- cbx7a: (Adult, RT-PCR) PMID:32230868
- cbx7b: (Adult, RT-PCR) PMID:32230868
- cbx8a: (Adult, RT-PCR) PMID:32230868
- cbx8b: (Adult, RT-PCR) PMID:32230868
- cby1 (chibby 1, beta catenin antagonist): (Adult, RT-PCR) PMID:33131181
- ccdc57: (Adult, RT-PCR) PMID:36669737
- ccdc80l1 (coiled-coil domain containing 80 like 1): (Adult, RT-PCR) PMID:22384085
- ccl33.2: (Adult, RNA in situ) PMID:29760055
- ccl33.3: (Adult, RNA in situ) PMID:29760055
- cd180 (CD180 molecule): (Adult, RT-PCR) PMID:25681741
- cd209: (Adult, western) PMID:19890038
- cd248b: (Adult, RT-PCR) PMID:40097701
- cd4-1: (Adult, RT-PCR) PMID:26083432
- cd4-2.1: (Adult, RT-PCR) PMID:26083432
- cd4-2.2: (Adult, RT-PCR) PMID:26083432
- cd40: (Adult, western) PMID:19494299
- cd59a: (Adult, RT-PCR) PMID:23707788
- cd83: (Adult, RT-PCR) PMID:24532580
- cd86 (CD86 molecule): (Adult, RT-PCR) PMID:24532580
- cdk1: (Adult, RT-PCR) PMID:39243300
- cdkl5 (cyclin dependent kinase like 5): (Adult, RT-PCR) PMID:26927518
- cdnf: (Hatching:Long-pec, RNA in situ) PMID:32631936; (Pharyngula:Prim-5, RNA in situ) PMID:32631936; 1 more
- ceacam1: (Adult, RT-PCR) PMID:34252160
- celsr1a: (Adult, RT-PCR) PMID:25715737
- celsr3: (Adult, RT-PCR) PMID:25715737
- cenpv: (Larval:Day 4, RNA in situ) PMID:30165106
- cep55l: (Adult, RT-PCR) PMID:25667221
- cfh: (Adult, RT-PCR) PMID:20668901
- cfhl1: (Adult, RT-PCR) PMID:20668901
- cfhl2: (Adult, RT-PCR) PMID:20668901
- cfhl3: (Adult, RT-PCR) PMID:20668901
- cfhl4 (complement factor H like 4): (Adult, RT-PCR) PMID:20668901
- cfl1: (Adult, RT-PCR) PMID:34601007
- cfp: (Adult, RT-PCR) PMID:23416932
- cgasa: (Adult, RT-PCR) PMID:32285982
- cgasb: (Adult, RT-PCR) PMID:32285982
- chchd10: (Hatching:Long-pec, RNA in situ) PMID:30165106
- chrm2a: (Adult, RT-PCR) PMID:19515979
- chrne: (Adult, RT-PCR) PMID:32284992
- ciao3: (Adult, RT-PCR) PMID:31677554
- cirbpb: (Adult, RT-PCR) PMID:26227973
- ckma: (Segmentation:14-19 somites, western) PMID:22512762
- clcn1b: (Adult, RT-PCR) PMID:26327813
- clcn2a: (Adult, RT-PCR) PMID:25236920
- clcn2b (chloride voltage-gated channel 2b): (Adult, RT-PCR) PMID:25236920; (Adult, RT-PCR) PMID:26327813
- clcn2c (chloride voltage-gated channel 2c): (Adult, RT-PCR) PMID:25236920
- clcn3: (Adult, RT-PCR) PMID:26327813
- clcn5a: (Adult, RT-PCR) PMID:26327813
- clcn5b: (Adult, RT-PCR) PMID:26327813
- clcn6: (Adult, RT-PCR) PMID:26327813
- cldn11b: (Adult, RT-PCR) PMID:20553723
- cldn12 (claudin 12): (Adult, RT-PCR) PMID:20553723
- cldn15la: (Adult, RT-PCR) PMID:20553723
- cldnb: (Adult, RT-PCR) PMID:20553723
- cldnd: (Adult, RT-PCR) PMID:20553723
- cldne: (Adult, RT-PCR) PMID:20553723
- cldng: (Adult, RT-PCR) PMID:20553723
- cldni: (Adult, RT-PCR) PMID:20553723
- cln5: (Larval:Day 5, RNA in situ) PMID:35681535; (Pharyngula:Prim-5, RNA in situ) PMID:35681535; 1 more
- clu (clusterin): (Adult, RT-PCR) PMID:21385939
- cmpk2: (Adult, RT-PCR) PMID:31125665
- coasy: (Adult, RT-PCR) PMID:27892483
- col28a1a: (Pharyngula:Prim-5, immunohistochemistry) PMID:26235539; (Adult, immunohistochemistry) PMID:26235539
- col28a1b: (Adult, immunohistochemistry) PMID:26235539; (Pharyngula:Prim-5, immunohistochemistry) PMID:26235539
- col28a2a: (Larval:Day 4, immunohistochemistry) PMID:26235539
- col4a1: (Pharyngula:Prim-25, RT-PCR) PMID:37002899
- col4a2 (collagen, type IV, alpha 2): (Pharyngula:Prim-25, RT-PCR) PMID:37002899
- col4a3 (collagen, type IV, alpha 3): (Pharyngula:Prim-25, RT-PCR) PMID:37002899
- col4a4: (Pharyngula:Prim-25, RT-PCR) PMID:37002899
- col4a5: (Pharyngula:Prim-25, RT-PCR) PMID:37002899
- col4a6: (Pharyngula:Prim-25, RT-PCR) PMID:37002899
- col6a1: (Adult, RNA in situ) PMID:26221953; (Adult, RT-PCR) PMID:31882701
- col6a2: (Adult, RT-PCR) PMID:31882701
- col6a3: (Adult, RT-PCR) PMID:31882701
- col6a4a: (Adult, RT-PCR) PMID:31882701
- col6a4b: (Adult, RT-PCR) PMID:31882701
- comta: (Adult, RT-PCR) PMID:28844929
- comtb (catechol-O-methyltransferase b): (Adult, RT-PCR) PMID:28844929
- cped1 (cadherin like and PC-esterase domain containing 1): (Adult, RT-PCR) PMID:39776615
- cps1: (Adult, RT-PCR) PMID:23576614
- cpt1aa: (Adult, RT-PCR) PMID:32710562; (Adult, western) PMID:32710562
- cpt1b: (Adult, RT-PCR) PMID:32710562; (Adult, RT-PCR) PMID:32720689; 1 more
- crabp1a: (Adult, RT-PCR) PMID:23458901
- crabp1b: (Adult, RT-PCR) PMID:23458901
- crabp2a: (Adult, RT-PCR) PMID:23458901
- crhr1: (Adult, RT-PCR) PMID:33503614
- crp1: (Adult, RT-PCR) PMID:28915434
- crp2: (Adult, RT-PCR) PMID:28915434
- crp3: (Adult, RT-PCR) PMID:28915434
- crp4 (C-reactive protein 4): (Adult, RT-PCR) PMID:28915434
- crp5: (Adult, RT-PCR) PMID:28915434
- crp6: (Adult, RT-PCR) PMID:28915434
- crp7: (Adult, RT-PCR) PMID:28915434
- cry2: (Adult, RT-PCR) PMID:27614751
- cry3a (cryptochrome circadian regulator 3a): (Larval:Day 5, RT-PCR) PMID:25544291; (Adult, RT-PCR) PMID:27614751
- cry4: (Adult, RT-PCR) PMID:27614751
- cry5 (cryptochrome circadian regulator 5): (Adult, RT-PCR) PMID:27614751
- cs: (Adult, RT-PCR) PMID:19709642
- csf1ra: (Adult, RT-PCR) PMID:34979548
- ctdsp2: (Adult, RT-PCR) PMID:22215807
- ctps1a: (Adult, RT-PCR) PMID:34129847
- ctps1b: (Adult, RT-PCR) PMID:34129847
- ctsa: (Adult, RT-PCR) PMID:32686823
- ctsd: (Adult, northern) PMID:12354659
- cxcl11.3: (Adult, RT-PCR) PMID:18778789
- cxcl11.4: (Adult, RT-PCR) PMID:18778789
- cxcl11.8: (Adult, RT-PCR) PMID:18778789
- cxcl14 (C-X-C motif chemokine ligand 14): (Adult, RT-PCR) PMID:18778789
- cxcl18a.1: (Adult, RT-PCR) PMID:18778789
- cxcl8a: (Adult, RT-PCR) PMID:41439955
- cyc1: (Adult, RT-PCR) PMID:37240290
- cyp26a1: (Adult, RT-PCR) PMID:25966166
- cyp26b1: (Adult, RT-PCR) PMID:25966166
- cyp26c1: (Adult, RT-PCR) PMID:25966166
- cyp2r1: (Adult, RT-PCR) PMID:28514663
- cyyr1: (Adult, RT-PCR) PMID:21281742
- dab1b: (Adult, RT-PCR) PMID:19931637
- daxx: (Adult, RT-PCR) PMID:25862973
- dbt (dihydrolipoamide branched chain transacylase E2): (Pharyngula:Prim-5, RNA in situ) PMID:22046030
- dctn1a: (Larval:Day 4, RNA in situ) PMID:30165106; (Hatching:Long-pec, RNA in situ) PMID:30165106
- ddc: (Adult, RT-PCR) PMID:23940784
- ddit4: (Adult, RT-PCR) PMID:23300740
- dgat1a: (Adult, RT-PCR) PMID:32710562
- dhfr: (Adult, RT-PCR) PMID:18056255; (Juvenile:Days 30-44, RT-PCR) PMID:38324257
- dhrs12la (dehydrogenase/reductase 12-like a): (Adult, RT-PCR) PMID:31702067
- dicer1: (Adult, RT-PCR) PMID:26124959
- dmd: (Larval:Protruding-mouth, immunohistochemistry) PMID:21251213
- dmrt2a: (Larval:Protruding-mouth, RNA in situ) PMID:32357958; (Adult, RT-PCR) PMID:18358846
- dmrt2b: (Adult, RT-PCR) PMID:18358846
- dnajb6a: (Larval:Day 4, RT-PCR) PMID:38621658; (Larval:Protruding-mouth, RT-PCR) PMID:38621658; 5 more
- dnajb6b: (Larval:Protruding-mouth, RT-PCR) PMID:38621658; (Adult, RT-PCR) PMID:38621658; 5 more
- dnase2b: (Adult, RT-PCR) PMID:25127661
- dnm1a: (Adult, RT-PCR) PMID:31824944
- dnm2a: (Adult, RT-PCR) PMID:23418470
- dnm2b: (Adult, RT-PCR) PMID:23418470
- dnm3a: (Adult, RT-PCR) PMID:23418470
- dnmt3aa: (Adult, RT-PCR) PMID:22450363
- dnmt3ab: (Adult, RT-PCR) PMID:22450363
- dnmt3ba: (Adult, RT-PCR) PMID:22450363
- dnmt3bb.1: (Adult, RT-PCR) PMID:22450363
- dnmt3bb.3: (Adult, RT-PCR) PMID:22450363
- dpt: (Adult, RNA in situ) PMID:23266816; (Adult, RT-PCR) PMID:23266816
- dre-mir-26b: (Adult, RT-PCR) PMID:22215807
- dusp6: (Adult, RT-PCR) PMID:29544468
- dysf: (Larval:Protruding-mouth, RNA in situ) PMID:22421042; (Adult, RT-PCR) PMID:21893049; 1 more
- e2f5: (Adult, RT-PCR) PMID:19578977
- eed: (Adult, RT-PCR) PMID:29985950; (Adult, RT-PCR) PMID:34831364
- eef1a1a: (Adult, RT-PCR) PMID:31950975
- eef1a1b: (Adult, RT-PCR) PMID:31950975
- eef1a1l1: (Adult, RT-PCR) PMID:21281742; (Adult, RT-PCR) PMID:31950975
- eef1a2: (Adult, RT-PCR) PMID:31950975
- egln1a: (Adult, RT-PCR) PMID:38492922
- egln1b: (Adult, RT-PCR) PMID:38492922
- ehd1a: (Adult, RT-PCR) PMID:35149593
- ehd1b (EH domain containing 1b): (Adult, RT-PCR) PMID:35149593
- ehd3: (Adult, RT-PCR) PMID:35149593
- eif2ak2: (Adult, RT-PCR) PMID:18312693
- eif2ak4: (Adult, RT-PCR) PMID:32710562
- elovl2: (Adult, RT-PCR) PMID:19615462
- elovl5: (Adult, RT-PCR) PMID:19615462
- eng: (Adult, RT-PCR) PMID:31064821
- epas1a: (Adult, RT-PCR) PMID:24613281
- epas1b: (Adult, RT-PCR) PMID:24613281
- epg5: (Adult, RT-PCR) PMID:30806141
- erbb4b: (Larval:Day 4, RNA in situ) PMID:30165106; (Larval:Protruding-mouth, RNA in situ) PMID:30165106; 1 more
- ercc2: (Adult, RT-PCR) PMID:22187342
- exorh: (Adult, expression assay) PMID:26450929
- eys: (Adult, RT-PCR) PMID:31120796
- ezh1: (Adult, RT-PCR) PMID:29985950
- fabp10b: (Adult, RT-PCR) PMID:24299108; (Adult, RT-PCR) PMID:19843178
- fabp4a: (Adult, RT-PCR) PMID:22520026
- fabp7a: (Adult, RT-PCR) PMID:24299108
- fabp7b: (Adult, RT-PCR) PMID:24299108
- fads2: (Adult, RT-PCR) PMID:19615462
- fam76b: (Adult, RT-PCR) PMID:37838209
- fasn: (Adult, RT-PCR) PMID:32710562
- fbn1: (Adult, RT-PCR) PMID:42025244
- fbxo3: (Adult, RT-PCR) PMID:32859728
- fbxo32: (Adult, RT-PCR) PMID:37965068; (Adult, immunohistochemistry) PMID:17992259
- fer1l6: (Adult, RT-PCR) PMID:30516436
- flt3: (Adult, RT-PCR) PMID:24591202
- fndc5b: (Adult, RT-PCR) PMID:28666854; (Juvenile:Days 45-89, RT-PCR) PMID:28666854
- folr: (Juvenile:Days 30-44, RT-PCR) PMID:38324257
- foxo3b: (Adult, RT-PCR) PMID:27777301
- foxo4: (Adult, RT-PCR) PMID:37240290
- foxp3a: (Adult, RT-PCR) PMID:33309050
- fpgs: (Juvenile:Days 30-44, RT-PCR) PMID:38324257
- fto: (Adult, RT-PCR) PMID:39414090; (Adult, western) PMID:39414090
- ftr01: (Adult, RT-PCR) PMID:30989427
- ftr12: (Adult, RT-PCR) PMID:28461211
- ftr36: (Adult, RT-PCR) PMID:30366094
- ftr42: (Adult, RT-PCR) PMID:30989427
- ftr51: (Adult, RT-PCR) PMID:28461211
- ftr58 (finTRIM family, member 58): (Adult, RT-PCR) PMID:30989427
- ftr67: (Adult, RT-PCR) PMID:28461211
- ftr82: (Adult, RT-PCR) PMID:28461211
- ftr83 (finTRIM family, member 83): (Adult, RT-PCR) PMID:28461211
- ftr84: (Adult, RT-PCR) PMID:28461211
- fundc1: (Adult, RT-PCR) PMID:31827208
- fus: (Larval:Protruding-mouth, RNA in situ) PMID:30165106; (Larval:Day 4, RNA in situ) PMID:30165106
- fxr1: (Adult, western) PMID:15326209
- fzd9b: (Pharyngula:Prim-15, RNA in situ) PMID:23349976
- g6pc1a.2: (Adult, RT-PCR) PMID:32710562
- gaa: (Adult, RT-PCR) PMID:28045567
- galnt3: (Adult, RT-PCR) PMID:40306380
- galr2a: (Adult, RT-PCR) PMID:35293264
- galr2b: (Adult, RT-PCR) PMID:35293264
- gan: (Larval:Days 7-13, RNA in situ) PMID:31503551; (Hatching:Long-pec, RNA in situ) PMID:31503551
- gapdh: (Adult, RT-PCR) PMID:22073277
- gapdhs: (Adult, RT-PCR) PMID:21281742
- gart: (Adult, RT-PCR) PMID:25714999
- gas5: (Adult, RT-PCR) PMID:38542412
- gata1a: (Adult, RT-PCR) PMID:33037038
- gcga: (Adult, RT-PCR) PMID:31446160
- gcgra: (Adult, RT-PCR) PMID:26446275
- gck: (Adult, RT-PCR) PMID:19087890
- gclc: (Adult, RT-PCR) PMID:20338232
- gdf7 (growth differentiation factor 7): (Adult, RT-PCR) PMID:10022976
- ggh: (Juvenile:Days 30-44, RT-PCR) PMID:38324257
- ghra (growth hormone receptor a): (Adult, RT-PCR) PMID:36801393
- ghrb: (Adult, RT-PCR) PMID:20230916; (Adult, RT-PCR) PMID:36801393
- ghrl: (Adult, RT-PCR) PMID:19027742
- ghsra: (Adult, RT-PCR) PMID:24928276
- ghsrb: (Adult, RT-PCR) PMID:20138234; (Adult, RT-PCR) PMID:24928276
- gja10a: (Adult, RT-PCR) PMID:18649188
- gja1b: (Adult, RT-PCR) PMID:18649188
- gja2: (Adult, RT-PCR) PMID:18649188
- gja3 (gap junction protein, alpha 3): (Adult, RT-PCR) PMID:18649188
- gja8b: (Adult, RT-PCR) PMID:18649188
- gja9a: (Adult, RT-PCR) PMID:18649188
- gja9b: (Adult, RT-PCR) PMID:18649188
- gjb10: (Adult, RT-PCR) PMID:18649188
- gjb1a (gap junction protein beta 1a): (Juvenile:Days 45-89, RT-PCR) PMID:24811980; (Adult, RT-PCR) PMID:18649188
- gjb8: (Adult, RT-PCR) PMID:18649188; (Juvenile:Days 45-89, RT-PCR) PMID:24811980
- gjb9a: (Adult, RT-PCR) PMID:18649188
- gjd2b: (Adult, RT-PCR) PMID:18649188
- glis2a: (Adult, RT-PCR) PMID:24069149
- glis2b: (Adult, RT-PCR) PMID:24069149
- glud1b: (Adult, RT-PCR) PMID:32710562
- gne: (Pharyngula:Prim-5, RNA in situ) PMID:24488768
- gper1 (G protein-coupled estrogen receptor 1): (Adult, RT-PCR) PMID:19228597
- gpia: (Adult, RT-PCR) PMID:19166981; (Adult, northern) PMID:19166981
- gpib: (Adult, northern) PMID:19166981; (Adult, RT-PCR) PMID:19166981
- gpr132a: (Adult, RT-PCR) PMID:26614909
- gpr132b: (Adult, RT-PCR) PMID:26614909
- gpr161b: (Adult, RT-PCR) PMID:31884103
- gpr84: (Adult, RT-PCR) PMID:24704214
- gpx1a: (Adult, RT-PCR) PMID:20338232
- grik2: (Adult, RT-PCR) PMID:36011351
- gtf3aa: (Adult, RT-PCR) PMID:31999691; (Larval:Day 5, RT-PCR) PMID:41783558
- gys1: (Adult, RT-PCR) PMID:20138234
- gys2: (Adult, RT-PCR) PMID:32710562
- hdac8: (Adult, RT-PCR) PMID:30239720; (Pharyngula:Prim-5, RNA in situ) PMID:30239720; 1 more
- hif1aa: (Adult, RT-PCR) PMID:24613281
- hif1ab: (Adult, RT-PCR) PMID:24613281; (Adult, RT-PCR) PMID:37240290
- hif1al (hypoxia inducible factor 1 subunit alpha, like): (Adult, RT-PCR) PMID:23034716; (Adult, RT-PCR) PMID:33037038; 2 more
- hif1al2: (Adult, RT-PCR) PMID:24613281
- hist2h2l: (Adult, RT-PCR) PMID:26227973
- hk1: (Adult, RT-PCR) PMID:19087890
- hk2: (Adult, RT-PCR) PMID:19087890
- hkdc1: (Adult, RT-PCR) PMID:19087890
- hmgb1b: (Adult, RT-PCR) PMID:26227973
- hmgn1b: (Hatching:Long-pec, RNA in situ) PMID:28455512
- hprt1: (Adult, RT-PCR) PMID:18415940
- hsd17b12a: (Adult, RT-PCR) PMID:22061621
- hsd17b12b: (Adult, RT-PCR) PMID:22061621
- hsd20b2: (Adult, RT-PCR) PMID:22061621
- icn2: (Adult, RT-PCR) PMID:18275604
- id1: (Adult, RT-PCR) PMID:26227973
- ids: (Adult, RT-PCR) PMID:19761845
- ifi30a: (Adult, RT-PCR) PMID:22982335
- ifit10: (Adult, RT-PCR) PMID:24950240
- ifit11: (Adult, RT-PCR) PMID:24950240
- ifit12: (Adult, RT-PCR) PMID:24950240
- ifit13p: (Adult, RT-PCR) PMID:24950240
- ifit14: (Adult, RT-PCR) PMID:24950240
- ifit16: (Adult, RT-PCR) PMID:24950240
- ifit7: (Adult, RT-PCR) PMID:24950240
- ifit8: (Adult, RT-PCR) PMID:24950240
- ifit9: (Adult, RT-PCR) PMID:24950240
- ifitm1: (Adult, RT-PCR) PMID:25613417
- ifngr1: (Adult, RT-PCR) PMID:19577303
- ifngr1l: (Adult, RT-PCR) PMID:19577303
- igf1: (Adult, RT-PCR) PMID:30336646; (Adult, RT-PCR) PMID:31952464; 1 more
- igf1ra: (Adult, RT-PCR) PMID:31952464
- igf1rb: (Adult, RT-PCR) PMID:31952464
- igf2a: (Adult, RT-PCR) PMID:36801393
- igf2b: (Adult, RT-PCR) PMID:19759899; (Adult, RT-PCR) PMID:36801393
- igf3: (Adult, RT-PCR) PMID:31952464
- igfals: (Adult, RT-PCR) PMID:32828812
- igfbp2a: (Adult, RT-PCR) PMID:19081843
- igfbp2b: (Adult, RT-PCR) PMID:19081843
- igfbp6a: (Adult, RT-PCR) PMID:19279291
- igfbp6b: (Adult, RT-PCR) PMID:19279291
- igfbp7: (Adult, RT-PCR) PMID:19542015
- il10ra: (Adult, RT-PCR) PMID:21906622
- il12bb: (Adult, RT-PCR) PMID:21324528
- il17rel: (Adult, RT-PCR) PMID:21732179
- il1b: (Adult, RT-PCR) PMID:41439955
- il21: (Adult, RT-PCR) PMID:27856326
- il22: (Larval:Days 7-13, RT-PCR) PMID:23999050; (Hatching:Long-pec, RT-PCR) PMID:23999050; 11 more
- il23a: (Adult, RT-PCR) PMID:21324528
- il2rga: (Adult, RT-PCR) PMID:26590317
- il4r.2 (interleukin 4 receptor, tandem duplicate 2): (Adult, RT-PCR) PMID:22547699
- il6: (Adult, RT-PCR) PMID:41439955; (Adult, RT-PCR) PMID:22107841
- il6r: (Adult, RT-PCR) PMID:22107841
- il6st: (Adult, RT-PCR) PMID:22107841
- impdh1a: (Adult, RT-PCR) PMID:25714999
- impdh1b: (Adult, RT-PCR) PMID:34048735; (Adult, RT-PCR) PMID:25714999
- impdh2: (Adult, RT-PCR) PMID:25714999; (Adult, RT-PCR) PMID:34048735
- inpp5ka: (Juvenile:Days 30-44, RT-PCR) PMID:37184573; (Larval:Day 5, RNA in situ) PMID:37184573; 1 more
- inpp5kb: (Adult, RT-PCR) PMID:37184573; (Larval:Day 5, RNA in situ) PMID:37184573; 1 more
- ins: (Adult, RT-PCR) PMID:31446160; (Adult, RT-PCR) PMID:28132765; 2 more
- insb: (Adult, RT-PCR) PMID:28380670
- insl3: (Adult, RT-PCR) PMID:38791457
- insra: (Adult, RT-PCR) PMID:31446160; (Adult, RT-PCR) PMID:36659257; 1 more
- insrb: (Adult, RT-PCR) PMID:20138234; (Adult, RT-PCR) PMID:32710562; 1 more
- irf1b: (Adult, RT-PCR) PMID:25535281
- irf4a: (Adult, RT-PCR) PMID:27856326; (Adult, RT-PCR) PMID:25735871
- irf4b: (Adult, RT-PCR) PMID:25735871; (Adult, RT-PCR) PMID:27856326
- irf5: (Adult, RT-PCR) PMID:20637800; (Adult, RT-PCR) PMID:27856326
- irf7: (Adult, RT-PCR) PMID:20637800
- irs1: (Adult, RT-PCR) PMID:29390112
- irx3a: (Adult, RT-PCR) PMID:39414090; (Adult, western) PMID:39414090
- isca1: (Adult, RT-PCR) PMID:27614751
- ism1: (Adult, RT-PCR) PMID:34302859
- itgb1a: (Adult, RT-PCR) PMID:16787535
- itgb1b: (Adult, RT-PCR) PMID:16787535
- itgb1b.1 (integrin, beta 1b.1): (Adult, RT-PCR) PMID:16787535
- itln1: (Adult, RT-PCR) PMID:30195915
- itln5: (Adult, RT-PCR) PMID:19100836
- itln6: (Adult, RT-PCR) PMID:19100836
- jak3: (Adult, RT-PCR) PMID:36291730
- kars1: (Hatching:Long-pec, RNA in situ) PMID:34172899; (Pharyngula:Prim-5, RNA in situ) PMID:34172899
- kcnh2a: (Adult, RT-PCR) PMID:20438705
- kcnh2b: (Adult, RT-PCR) PMID:20438705
- kcnh6a: (Adult, RT-PCR) PMID:20438705
- kctd10 (potassium channel tetramerization domain containing 10): (Adult, RT-PCR) PMID:24705121
- kdm5c: (Pharyngula:Prim-5, RNA in situ) PMID:17320160
- khdrbs1a (KH RNA binding domain containing, signal transduction associated 1a): (Adult, RT-PCR) PMID:29354154
- khdrbs1b: (Adult, RT-PCR) PMID:29354154
- kif11 (kinesin family member 11): (Adult, RT-PCR) PMID:36513626
- kif3a: (Adult, RT-PCR) PMID:27470972
- kiss1rb: (Adult, RT-PCR) PMID:22499582; (Adult, RT-PCR) PMID:18509165
- kita: (Adult, RT-PCR) PMID:20200213
- kitb: (Adult, RT-PCR) PMID:20200213
- kitlga (kit ligand a): (Adult, RT-PCR) PMID:20200213
